# CD48

Organism: Homo sapiens
Source: Harmonizome dataset Pathway Commons Protein-Protein Interactions
Set type: interacting protein
Association: protein-protein associations from low-throughput or high-throughput protein-protein interaction data
Measurement: association by data aggregation

CD48 molecule. This gene encodes a member of the CD2 subfamily of immunoglobulin-like receptors which includes SLAM (signaling lymphocyte activation molecules) proteins. The encoded protein is found on the surface of lymphocytes and other immune cells, dendritic cells and endothelial cells, and participates in activation and differentiation pathways in these cells. The encoded protein does not have a transmembrane domain, however, but is held at the cell surface by a GPI anchor via a C-terminal domain which maybe cleaved to yield a soluble form of the receptor. Multiple transcript variants encoding different isoforms have been found for this gene. [provided by RefSeq, Dec 2011] (NCBI Entrez Gene Database, 962)

Genes (10):
BRIX1, CD2, CD244, CD247, EEF1D, FYN, GNAI3, IL18R1, IL18RAP, LCK

Link: http://www.ncbi.nlm.nih.gov/gene/962
